# ZNF626 (zinc finger protein 626)

Organism: Homo sapiens
Source: ChEA3 tissue library, endocrine glands
Content: genes co-expressed with the factor in samples of this tissue

Co-expressed genes (300):
CARF, CPEB3, STK33, RP11-1016B18.1, SPATA6, RP3-403A15.1, RGR, LRRC2, KLHL32, TEX9, MYL10, SPATA7, GPR83, RP11-566K19.12, AC079834.1, RP11-9J18.1, SENP7, PAIP2B, ZNF250, GLRA3, GTF2H5, RPL21P43, ZBED3, OR6K1P, RPS6KL1,
OOEP, MLLT10, AKR1B1P2, PTCH1, CXXC4, MAGEH1, RP11-1396O13.2, TEKT3, S100PBP, NAPEPLD, CALCRL, RP11-120J4.1, GRIN3B, ZNF662, SPATA6L, ABHD10, CNOT6L, TTC17, KHDC3L, ZNF676, TLCD3B, ZNF33A, CLEC14A, IFT74, KLF17,
KRT18P38, SHLD2P1, MINDY4, RPL23AP15, PDCD4, TADA2A, THAP11, CREB3L2, ZSCAN4, ZNF571, NDST4, HDDC3, PCDHGB6, RP11-153M3.1, DNAJB5P1, ADGRD2, SIM2, NPAP1, APBB2, RPS17P5, VSIG10, DAZL, BLOC1S1, CLPS, ZNF462,
SMIM8, LRRC37A16P, SPEF2, DNAH3, MIA2, RPL21P10, IVD, FBXL17, SPANXN1, RPL21P119, MACC1, TRIM2, PSMC1P11, ZNF280D, FOCAD, TEX14, AC010468.1, WHR1B, CATSPER2, ZSCAN5B, TPTE2P3, RPL31P61, AC005086.2, DNAH12, DDX60,
SLFN12L, XAGE5, RP11-346D6.4, AK9, PPP5D1P, FBXO25, CAMK1D, RP11-50D9.1, RBM46, RBSN, AC005255.5, GCKR, CTD-2554C21.2, STRA8, RP11-726G23.12, CEP63, GTF2H2C, UNC13C, MTND4P6, MEIOB, ST13P2, CTD-2132H18.5, SLC52A1, OR2R1P, SEPTIN10P1,
KRT18P46, TCTN1, CCL3L1, TRIM60P13, BUB3P1, TEX11, RP1-321E8.5, APOOP5, OTX2, SEPTIN12, ST13P18, TLK2P1, ZNF91, PCDHGA9, SLC25A14P1, NUCKS1P1, RP11-67P15.1, PBX1, HSP90AA4P, FAM120C, CCDC121, KRT18P25, RP11-292B8.2, CATIP, ZNF723,
KRT16P3, KRT18P65, VN1R1, NCOR1, RP11-312J18.5, AC026271.5, CAPS2, ZFP14, KASH5, ATF4P3, YPEL1, ZC2HC1B, KRT18P16, RP11-350G24.2, FUT6, ZNF681, N4BP2, PHF3, ACAD10, NSD1, SEC11B, ZMYND10, MUC21, ZIM3, OSBPL5,
SSTR2, FGD6, ACY3, EZHIP, PAGR1, MTND5P13, RNASEL, FBXO15, OCLN, AL365202.1, RPL12P13, SHLD2P3, CCL3, RP11-458F8.3, TMT1A, AK4P6, AC073055.2, TCEAL5, ATP6AP1L, RPL14P1, RP11-254G11.1, FABP5P11, KRT18P55, OR2A7, RPL17P44,
SPATA3, PKD2L2, ZHX3, MRTFB, C12orf76, AC073900.4, TXNDC15, MXRA5Y, FZD5, GRB14, RPL34P1, CNTN5, GTF2IRD2B, DIPK2B, ZNF587B, ADGRL2, CCL3L3, SV2C, ST8SIA1, SMARCAL1, GRIN2A, TRMT9B, AC092718.1, ANP32BP1, AVIL,
RBM47, RP11-694O4.1, SERPINB9, BIK, ZNF439, STOX2, ZKSCAN1, FRG2C, SMARCD3, THAP8, SCGB2A2, LRCH2, FFAR1, NKAIN3, FILIP1, NDE1P2, RPL12P20, INTU, SCO1, CBR4, ITPRIPL1, CCDC90B, PLEKHD1, RP11-405L18.4, NFIA,
EXOC6, SPINK2, ANK3, MPPE1, POLI, GRIP1, RP11-123C21.2, ANKRD18CP, ATP9B, WDR83, TMEM232, ZNF772, TRPM3, KCNMB1, NPHP3, SCN11A, MTND4P13, LGALS14, ART4, STK31, PPARA, RUFY3, PATJ, FRG1GP, CTNNA2,
H2BC1, ZNF471, BUB1B, PHKB, ZNF875, GAPDHP32, SETMAR, FAM229B, AC138645.2, CCDC122, ZNF395, ZNF735, ZNF107, B3GAT2, ZNF318, CACFD1, CCDC148, ACADL, ZNF480, ANO7, UBTFL11, SMIM14, MAST4, EFCAB6, NEGR1
